Interferon (IFN)
Therapeutic Target Database, clinical trial target

Synonyms: Interferon protein

Drugs by highest clinical status
Phase 2: Interferon (modulator)
